# primary cerebellar degeneration

Organism: Caenorhabditis elegans
Source: Alliance of Genome Resources disease annotations
Evidence codes: IEA electronic annotation

A heterogenous group of degenerative syndromes marked by progressive cerebellar dysfunction either in isolation or combined with other neurologic manifestations. Sporadic and inherited subtypes occur. Inheritance patterns include autosomal dominant, autosomal recessive, and X-linked.

Associated genes (5):
- pkc-2 (Protein kinase C;Protein kinase C-like 2): implicated via orthology, IEA based on PRKCG (Hsa)
- unc-2 (Voltage-dependent calcium channel type A subunit alpha-1): implicated via orthology, IEA based on CACNA1A (Hsa) | marker via orthology, IEA based on CACNA1A (Hsa)
- sur-6 (Serine/threonine-protein phosphatase 2A regulatory subunit sur-6): implicated via orthology, IEA based on PPP2R2B (Hsa)
- ced-3 (Cell death protein 3 subunit p17): implicated via orthology, IEA based on CASP7 (Hsa)
- tbp-1 (TATA-box-binding protein): implicated via orthology, IEA based on TBP (Hsa)

Further genes annotated to more specific terms (135):
- eef-2 (Elongation factor 2)
- twnk-1 (SF4 helicase domain-containing protein)
- atl-1 (Serine/threonine-protein kinase ATR;non-specific serine/threonine protein kinase)
- W03F8.4 (EKC/KEOPS complex subunit TPRKB)
- F32A5.8 (DeHydrogenases, Short chain)
- aars-2 (Alanine--tRNA ligase, cytoplasmic)
- Y48C3A.18 (Threonylcarbamoyl-AMP synthase)
- shl-1 (BTB domain-containing protein)
- cat-1 (Major facilitator superfamily (MFS) profile domain-containing protein)
- rpc-2 (DNA-directed RNA polymerase subunit beta)
- glt-4 (Amino acid transporter;Putative sodium-dependent excitatory amino acid transporter glt-4)
- cwf-19L1 (CWF19-like protein 1 homolog)
- snx-14 (Sorting nexin-12)
- unc-104 (Kinesin-like protein unc-104)
- tdpo-1 (Tyrosyl-DNA phosphodiesterase 1;UBC core domain-containing protein;putative tyrosyl-DNA phosphodiesterase)
- C05D11.1 (uncharacterized protein)
- wdr-4 (tRNA (guanine-N(7)-)-methyltransferase non-catalytic subunit)
- chn-1 (E3 ubiquitin-protein ligase CHIP)
- cah-3 (Putative carbonic anhydrase 3)
- puf-9 (PUM-HD domain-containing protein)
- tbb-1 (Tubulin beta chain)
- mppa-1 (Mitochondrial-processing peptidase subunit alpha)
- chpf-1 (EF-hand domain-containing protein)
- cca-1 (Voltage-dependent T-type calcium channel subunit alpha)
- itm-2 (Integral membrane protein 2)
- camt-1 (Calmodulin-binding transcription activator homolog 1)
- emc-1 (ER membrane protein complex subunit 1;WD_REPEATS_REGION domain-containing protein)
- polg-1 (DNA-directed DNA polymerase)
- F21D5.5 (uncharacterized protein)
- ufm-1 (Ubiquitin-fold modifier 1)
- hsp-1 (Heat shock protein hsp-1)
- T05C3.6 (Carb-bd_dom_fam9 domain-containing protein;PLD phosphodiesterase domain-containing protein)
- Y56A3A.16 (Rubicon Homology domain-containing protein)
- atx-2 (Ataxin-2 homolog;Sm domain-containing protein)
- vps-41 (Vacuolar protein sorting-associated protein 41 homolog)
- C56C10.6 (Protein kinase domain-containing protein)
- F09G2.8 (putative phospholipase D F09G2.8)
- ben-1 (Tubulin beta chain)
- snb-1 (Synaptobrevin-1)
- cdh-4 (Cadherin-4)
- vps-11 (Vacuolar protein sorting-associated protein 11 homolog)
- top-1 (DNA topoisomerase 1)
- snx-13 (PX domain-containing protein;PXA domain-containing protein;Sorting nexin-13)
- bec-1 (Beclin homolog)
- F07C6.4 (Cytohesin Ubiquitin Protein Inducing domain-containing protein;FERM domain-containing protein)
- dhs-7 (NAD(P)-binding protein)
- coa-7 (Cytochrome c oxidase assembly factor 7 homolog)
- atg-7 (Ubiquitin-like modifier-activating enzyme ATG7)
- atm-1 (Serine/threonine-protein kinase ATM)
- trp-1 (Transient receptor ion channel domain-containing protein;Transient-receptor-potential-like protein)
- gfat-1 (glutamine--fructose-6-phosphate transaminase (isomerizing))
- pbo-1 (EF-hand domain-containing protein)
- nte-2 (Putative patatin-like phospholipase domain-containing protein M110.7)
- frh-1 (Frataxin, mitochondrial)
- F54H5.2 (Protein kinase domain-containing protein)
- tbb-2 (Tubulin beta-2 chain)
- hda-4 (Histone deacetylase 4)
- F59A2.5 (L antigen family member 3)
- F35C11.3 (Protein kinase domain-containing protein)
- itr-1 (Inositol 1,4,5-trisphosphate receptor itr-1)
- tdp-1 (Tar DNA-binding protein homolog 1)
- chpf-2 (EF-hand domain-containing protein)
- atg-5 (Autophagy-related protein 5)
- lhgd-1 (L-2-hydroxyglutarate dehydrogenase, mitochondrial)
- tag-191 (Protein kinase domain-containing protein)
- rfc-1 (Replication factor C subunit 1)
- K10H10.6 (Ketoreductase domain-containing protein)
- brf-1 (B-related factor 1)
- cah-6 (Carbonic anhydrase)
- pcn-1 (Proliferating cell nuclear antigen)
- shw-1 (BTB domain-containing protein)
- slo-1 (BK channel;Calcium-activated potassium channel slo-1)
- pnpt-1 (polyribonucleotide nucleotidyltransferase)
- che-11 (WD_REPEATS_REGION domain-containing protein)
- mks-5 (Protein fantom)
- nhx-2 (Na(+)/H(+) exchanger protein 2)
- DC2.5 (DeHydrogenases, Short chain)
- vps-13A (Vacuolar protein sorting-associated protein 13)
- C53A5.16 (Poly(A) RNA polymerase mitochondrial-like central palm domain-containing protein)
- tdpt-1 (5'-tyrosyl-DNA phosphodiesterase)
- aco-2 (putative aconitate hydratase, mitochondrial)
- nhx-6 (Sodium/hydrogen exchanger)
- tat-1 (Phospholipid-transporting ATPase tat-1)
- K04F10.1 (AXH domain-containing protein)
- ttbk-7 (Protein kinase domain-containing protein)
- prdx-3 (putative peroxiredoxin prdx-3)
- mca-1 (Plasma membrane calcium-transporting ATPase mca-1)
- anc-1 (Calponin-homology (CH) domain-containing protein;KASH domain-containing protein;Nuclear anchorage protein 1)
- egl-27 (Egg-laying defective protein 27;GATA-type domain-containing protein)
- coq-4 (Ubiquinone biosynthesis protein coq-4, mitochondrial)
- tbb-4 (Tubulin beta-4 chain)
- scyl-1 (Protein kinase domain-containing protein)
- abtm-1 (ABC transmembrane type-1 domain-containing protein;Iron-sulfur clusters transporter ABCB7, mitochondrial)
- cat-2 (Biopterin-dependent aromatic amino acid hydroxylase family profile domain-containing protein;Tyrosine 3-monooxygenase)
- mgl-2 (G-protein coupled receptors family 3 profile domain-containing protein)
- unc-36 (Voltage-dependent calcium channel unc-36)
- cog-1 (Homeobox domain-containing protein)
- rab-3 (Ras-related protein Rab-3)
- nte-1 (Patatin-like phospholipase domain-containing protein ZK370.4)
- cah-5 (Putative carbonic anhydrase 5)
- atx-3 (Ataxin-3 homolog)
- mca-3 (Calcium-transporting ATPase)
- gldi-2 (EGF-like domain-containing protein)
- snb-2 (V-SNARE coiled-coil homology domain-containing protein)
- glr-7 (GLutamate Receptor family (AMPA))
- uba-5 (Ubiquitin-like modifier-activating enzyme 5)
- dab-1 (PID domain-containing protein)
- ccb-2 (SH3 domain-containing protein)
- nol-56 (Nucleolar protein 56)
- ccb-1 (Guanylate kinase/L-type calcium channel beta subunit domain-containing protein)
- vps-13D (Ricin B-type lectin domain-containing protein)
- coq-8 (Atypical kinase coq-8, mitochondrial)
- Y71H2AM.1 (N(6)-L-threonylcarbamoyladenine synthase)
- grdn-1 (Girdin homolog)
- K06H7.8 (Putative serine/threonine-protein kinase K06H7.1)
- mca-2 (Calcium-transporting ATPase)
- D2045.5 (non-specific serine/threonine protein kinase)
- F22G12.4 (ANK_REP_REGION domain-containing protein;FYVE-type domain-containing protein)
- npp-5 (Nuclear pore complex protein 5)
- mec-12 (Detyrosinated tubulin alpha-3 chain)
- nep-2 (Neprilysin-2)
- let-756 (Protein let-756)
- E04F6.15 (DeHydrogenases, Short chain)
- dhs-8 (SDR family NAD(P)-dependent oxidoreductase)
- unc-70 (Spectrin beta chain)
- zfh-2 (Zinc Finger and Homeobox;Zinc finger homeobox protein 4;Zinc finger protein)
- spg-7 (AFG3-like protein spg-7)
- npp-15 (Nuclear pore complex protein 15)
- M05D6.1 (Protein kinase domain-containing protein)
- kars-1 (Lysine--tRNA ligase)
- mre-11 (Double-strand break repair protein mre-11)
- sorf-2 (Suppressor of organelle fusion 2)
- dnj-21 (Mitochondrial import inner membrane translocase subunit TIM14)
- F52C12.6 (Protein kinase domain-containing protein;non-specific serine/threonine protein kinase)
- mec-7 (Tubulin beta-1 chain)

Identifier: DOID:9277
Synonyms: corticostriatal spinal degeneration; corticostriatal-spinal degenerations; Early Onset Cerebellar Ataxia; Familial Spinocerebellar Degeneration; familial spinocerebellar degenerations; Hereditary Spinocerebellar Degeneration
Parent terms: is a neurodegenerative disease; is a cerebellar disease; is a spinal cord disease; is a Nervous System Heredodegenerative Disorders
Child terms with annotated genes: infantile cerebellar-retinal degeneration (1); cerebellar atrophy, developmental delay, and seizures (1); cerebellar atrophy with seizures and variable developmental delay (1); autosomal recessive spinocerebellar ataxia 2 (1); autosomal recessive spinocerebellar ataxia 19 (2); Galloway-Mowat syndrome (8); cerebellar atrophy, visual impairment, and psychomotor retardation (1); Friedreich ataxia (1); olivopontocerebellar atrophy (6); Spinocerebellar Ataxias (127)
